Organism: Homo sapiens
Source: Harmonizome dataset GO Biological Process Annotations 2025
Set type: biological process
Association: gene-biological process associations from curated gene annotations
Measurement: association by literature curation

Genes (1):
- GAA (alpha glucosidase)

Gene set: diaphragm contraction
A process in which force is generated within involuntary skeletal muscle tissue, resulting in a change in muscle geometry. This process occurs in the diaphragm. Force generation involves a chemo-mechanical energy conversion step that is carried out by the actin/myosin complex activity, which generates force through ATP hydrolysis. The diaphragm is a striated muscle that is necessary for the process of respiratory gaseous exchange. (Gene Ontology, GO_0002086)
Link: http://amigo.geneontology.org/amigo/term/GO:0002086
